histone H4 acetyltransferase activity
Caenorhabditis elegans, Gene Ontology annotations

Catalysis of the reaction: acetyl-CoA + histone H4 = CoA + acetyl-histone H4.

Identifier: GO:0010485
Synonyms: H4 histone acetylase activity; H4 histone acetyltransferase activity
Parent terms: is a histone acetyltransferase activity
Child terms with annotated genes: histone H4K16 acetyltransferase activity (2)
Aspect: molecular function
Evidence codes: IBA biological aspect of ancestor; IEA electronic annotation

Genes annotated directly (3):
- hat-1 (Histone acetyltransferase type B catalytic subunit): enables, IBA
- mys-4 (Histone acetyltransferase): enables, IBA
- Y38A10A.7 (N-alpha-acetyltransferase 40): enables, IEA; IBA

Further genes annotated to more specific terms (2):
mys-2, mys-1
